Organism: Escherichia coli K-12
Source: Gene Ontology annotations
Aspect: molecular function
Evidence codes: IEA electronic annotation

Genes annotated directly (3):
- greB (transcription elongation factor GreB): enables, IEA
- rnk (nucleoside diphosphate kinase regulator): enables, IEA
- greA (transcription elongation factor GreA): enables, IEA

Further genes annotated to more specific terms (13):
rfaH, marA, rpoZ, rpoH, phoB, rapA, fecI, soxS, nusA, rsd, rpoS, rob, mfd

GO term: RNA polymerase binding
Binding to an RNA polymerase molecule or complex.
Identifier: GO:0070063
Parent terms: is a enzyme binding
Child terms with annotated genes: bacterial-type RNA polymerase holo enzyme binding (5); RNA polymerase core enzyme binding (9)
